H2AC25 (Homo sapiens): relations recorded in MSigDB transcription factor motif sets

H2AC25 has its expression controlled by CREB1; HLF; NFIL3; POU2F1.